# RNA polymerase I transcription regulator complex

Organism: Danio rerio
Source: Gene Ontology annotations
Aspect: cellular component
Evidence codes: IEA electronic annotation

A transcription factor complex that acts at a regulatory region of a gene transcribed by RNA polymerase I.

Genes annotated directly (2):
- taf1a (TATA box binding protein (TBP)-associated factor, RNA polymerase I, A): part of, IEA
- taf1b (TATA box binding protein (Tbp)-associated factor, RNA polymerase I, B): part of, IEA

Identifier: GO:0000120
Parent terms: is a transcription regulator complex; is a nuclear protein-containing complex; part of nucleolus
Child terms with annotated genes: RNA polymerase transcription factor SL1 complex (1); RNA polymerase I core factor complex (1)
